Disease: Congenital Heart Defects
Species: Homo sapiens
Database: DisGeNET, all sources
UMLS: C0018798
Class: Congenital Abnormality

Score 0.3 or more (45):
JAG1, GDF1, ZEB2, MTHFR, TBX1, MAML3, ABCB1, VEGFA, AHR, RCAN1, MYH6, HAND2, ABL1, HIF1A, NPPB, POU5F1, TGFB2, AFF4, STRA6, CAV3, CBFB, ECE1, EDN1, EDNRA, EYA1,
FOLR1, GATA4, GNA11, GNAQ, GP1BB, HOXA1, HOXA3, MEIS2, PITX2, THAS, UFD1, TRRAP, KLF4, TMEM94, IRX5, STAG2, BRD4, NIPBL, SLC29A3, TRAF7

Score 0.1 to 0.3 (64):
- NKX2-5 (NK2 homeobox 5)
- DNMT1 (DNA methyltransferase 1)
- DNMT3A (DNA methyltransferase 3 alpha)
- DNMT3B (DNA methyltransferase 3 beta)
- RXRA (retinoid X receptor alpha)
- SAP130 (Sin3A associated protein 130)
- FGFR2 (fibroblast growth factor receptor 2)
- SMARCA4 (SWI/SNF related BAF chromatin remodeling complex subunit ATPase 4)
- SOX9 (SRY-box transcription factor 9)
- TCOF1 (treacle ribosome biogenesis factor 1)
- ARID1A (AT-rich interaction domain 1A)
- RAI1 (retinoic acid induced 1)
- CHRM3 (cholinergic receptor muscarinic 3)
- COL3A1 (collagen type III alpha 1 chain)
- FANCA (FA complementation group A)
- FANCC (FA complementation group C)
- FANCD2 (FA complementation group D2)
- FANCE (FA complementation group E)
- GATA3 (GATA binding protein 3)
- GCK (glucokinase)
- GLI3 (GLI family zinc finger 3)
- INS (insulin)
- PDX1 (pancreatic and duodenal homeobox 1)
- KCNJ11 (potassium inwardly rectifying channel subfamily J member 11)
- MID1 (midline 1)
- PDE6D (phosphodiesterase 6D)
- PLAGL1 (PLAG1 like zinc finger 1)
- PEX2 (peroxisomal biogenesis factor 2)
- PEX5 (peroxisomal biogenesis factor 5)
- RAD51C (RAD51 paralog C)
- SAA1 (serum amyloid A1)
- SMARCB1 (SWI/SNF related BAF chromatin remodeling complex subunit B1)
- STAT3 (signal transducer and activator of transcription 3)
- ABCC8 (ATP binding cassette subfamily C member 8)
- TBX5 (T-box transcription factor 5)
- TWIST1 (twist family bHLH transcription factor 1)
- OFD1 (OFD1 centriole and centriolar satellite protein)
- DCHS1 (dachsous cadherin-related 1)
- SLC7A7 (solute carrier family 7 member 7)
- RECQL4 (RecQ like helicase 4)
- EIF2AK3 (eukaryotic translation initiation factor 2 alpha kinase 3)
- KIAA0753 (KIAA0753)
- MED12 (mediator complex subunit 12)
- EBP (EBP cholestenol delta-isomerase)
- CERS1 (ceramide synthase 1)
- CIT (citron rho-interacting serine/threonine kinase)
- POGZ (pogo transposable element derived with ZNF domain)
- SETBP1 (SET binding protein 1)
- TCTN3 (tectonic family member 3)
- SLC25A24 (solute carrier family 25 member 24)
- TMEM216 (transmembrane protein 216)
- LRP1B (LDL receptor related protein 1B)
- PIGV (phosphatidylinositol glycan anchor biosynthesis class V)
- HYMAI (hydatidiform mole associated and imprinted)
- LMBR1 (limb development membrane protein 1)
- CPLANE1 (ciliogenesis and planar polarity effector complex subunit 1)
- FAT4 (FAT atypical cadherin 4)
- ALG9 (ALG9 alpha-1,2-mannosyltransferase)
- FRAS1 (Fraser extracellular matrix complex subunit 1)
- COG7 (component of oligomeric golgi complex 7)
- FAM149B1 (family with sequence similarity 149 member B1)
- ZFP57 (ZFP57 zinc finger protein)
- KIF7 (kinesin family member 7)
- STX18-AS1 (STX18 antisense RNA 1 (head to head))

Score below 0.1, mostly text-mined (297):
PTPN11, GATA6, CHD7, GJA1, TAB2, CHDH, DGCR, NR2F2, ZIC3, CITED2, MED13L, ALDH2, CRKL, HTC2, G6PC3, ACTB, ACVR1, APOE, COL6A1, CREBBP, DSP, ELN, FOXC1, MTRR, NOS3,
NOTCH1, RAF1, SOX11, MKKS, HEY2, TBX20, CRELD1, ACTA2, ACTC1, ARSD, RERE, BMPR1A, CBS, COL6A2, DSCAM, JARID2, MEF2C, MTHFD1, MTR, MYH7, NFATC1, RIT1, SMN2, SOX4, TBX2,
CRIPTO, TEK, VWF, SSPN, CDK13, PDLIM1, HAND1, DGCR2, HCN4, ADA2, DGCR8, ADAR, GRK2, AGRP, APLNR, AIRE, APOA1, FASLG, ATP2A2, ATP2B2, BHMT, BRAF, BTF3P11, CACNA1C, CCNH,
CDH5, CECR, CCR6, CPA1, CPB1, CPS1, CST3, ACE, DNAH8, TRDMT1, DNTT, PHC1, MEGF8, EGFR, EIF4E, EMD, ENO1, EPO, F3, FABP3, FEN1, FGF10, FGFR1, FLT4, FXN,
GAB1, GFAP, GJA5, GLB1, GNG5, GRK5, GRIN2A, GSTP1, GTF2H3, HNRNPA1, HOXA13, IRF8, IFNAR1, IGF1, IGF1R, ISL1, KCNJ6, LMNA, LOXL2, LRP2, LRPAP1, SMAD2, SMAD4, MGST1, MSX1,
MSX2, NHS, NNMT, NODAL, NONO, NPPA, NTRK3, OPA1, OPCML, TNFRSF11B, PAH, PAPPA, PBX3, PDE2A, PIK3CA, PIK3CB, PIK3CD, PIK3CG, PKD1, PKD2, PKHD1, SERPINF2, PLN, PMP22, MAPK1,
MAPK3, PROX1, PTH, PTGS2, PTPN1, RAC1, OPN1LW, REN, RFC1, RLF, ROCK1, RYR2, SCN1A, SCN5A, SH3BGR, SHMT1, SLC2A3, SLC6A4, SLIT3, SLN, SMARCD3, SMARCE1, SOD1, SOS1, SOX12,
SUV39H1, TAF1, MAP3K7, TBX3, NR2F1, TGFBR1, TGFBR2, TLR4, TNF, TNXB, TPM1, TSHR, UBE2A, TRPV1, WNT11, SEM1, FGF23, KMT2D, FXR1, USP9X, DYSF, TNFSF11, HYAL2, TNFRSF11A, TNFRSF10D,
TNFRSF10C, BANF1, APLN, FOXH1, BAZ1B, ARTN, ASH2L, TBX18, MED23, RGS6, FGF19, MED13, REC8, KATNB1, MTHFS, CELF2, PPARGC1A, ADAMTS13, PUF60, ZHX2, DAAM1, NCOA6, TBC1D9, MGRN1, RPGRIP1L,
DICER1, SIRT1, ZFPM2, KCNE5, B3GAT3, ANKRD1, FOXP1, GNMT, HPGDS, REM1, SETD2, ANKRD11, SNX8, NTM, SAR1B, CRIM1, KLF13, OTUD6B, RIPPLY3, KLHL24, BCOR, ARGLU1, PBRM1, SETD5, QRSL1,
LRRC59, ADAP2, PAG1, CPAP, MESP1, SLC50A1, SMG9, MRPS22, PCBP4, SALL4, MIB1, SENP2, TMEM135, FKRP, FSD1, AAGAB, NAA15, MED25, SOX7, JAM3, FSD1L, PPP1R1B, TMEM87B, MYLK3, PRDM6,
ODAD1, SMYD4, ODAD3, FBLN7, MIB2, SLC2A14, PKD1L1, SHFM5, ZNF778, SEMA3D, NPHP4, RRDX, KANSL1, NEK8, SH3PXD2B, ZC3H12D, NANOGP1, MIR10A, MIR10B, MIR320A, POTEF, ARHGAP31
